Organism: Homo sapiens
Source: Enrichr library Jensen TISSUES
Set type: genes or proteins expressed in a tissue or cell type
Resource: http://tissues.jensenlab.org/

Genes (30):
NOS3, AGPS, IGSF9, AOC2, AOC3, PTCHD3, GOLPH3, PPA1, REN, SLC15A4, TNFRSF10B, CYTH3, VEGFA, IRF6, GPSM2, DECR1, XK, GUSB, KNG1, LSM4, TMEM170A, ELN, CMA1, APOE, LARS1,
VWF, NHERF1, PLCL1, EDN1, GLUL

Gene list: Vascular_tissue
